microRNA set: FKRP
Species: Homo sapiens
Database: miEAA, miRTarBase mature

microRNAs (20):
- hsa-miR-1470
- hsa-miR-26b-5p
- hsa-miR-3136-5p
- hsa-miR-340-3p
- hsa-miR-3913-3p
- hsa-miR-4287
- hsa-miR-4439
- hsa-miR-4469
- hsa-miR-4513
- hsa-miR-4667-3p
- hsa-miR-4685-3p
- hsa-miR-489-3p
- hsa-miR-6729-3p
- hsa-miR-6827-3p
- hsa-miR-6855-3p
- hsa-miR-6857-3p
- hsa-miR-6867-3p
- hsa-miR-7113-3p
- hsa-miR-769-5p
- hsa-miR-92b-5p
